# amidophosphoribosyltransferase activity

Organism: Canis lupus familiaris
Source: Gene Ontology annotations
Aspect: molecular function
Evidence codes: IBA biological aspect of ancestor; IEA electronic annotation

Catalysis of the reaction: 5-phospho-beta-D-ribosylamine + L-glutamate + diphosphate = 5-phospho-alpha-D-ribose 1-diphosphate + L-glutamine + H2O.

Genes annotated directly (1):
- PPAT (phosphoribosyl pyrophosphate amidotransferase): enables, IEA; IBA

Identifier: GO:0004044
Parent terms: is a pentosyltransferase activity
